Organism: Homo sapiens
Source: Gene Ontology annotations
Aspect: molecular function
Evidence codes: IDA direct assay; IEA electronic annotation; TAS traceable author statement

Genes annotated directly (2):
- GALNS (galactosamine (N-acetyl)-6-sulfatase): enables, TAS PMID:8325655
- ARSB (arylsulfatase B): enables, IDA (part of chondroitin sulfate proteoglycan catabolic process) PMID:18285341; IDA PMID:19306108; IEA

GO term: N-acetylgalactosamine-4-sulfatase activity
Catalysis of the hydrolysis of the 4-sulfate groups of the N-acetyl-D-galactosamine 4-sulfate units of chondroitin sulfate and dermatan sulfate.
Identifier: GO:0003943
Synonyms: arylsulfatase B; N-acetylgalactosamine-4-sulphatase activity
Parent terms: is a sulfuric ester hydrolase activity
